Set: NAGK
Species: Homo sapiens
Database: Enrichr library BioPlex 2017
Set type: proteins that physically interact with the named protein or belong to its complex
Resource: http://bioplex.hms.harvard.edu/

Genes (29):
- RBM6 (RNA binding motif protein 6)
- HOXB6 (homeobox B6)
- CNN2 (calponin 2)
- ZIC2 (Zic family zinc finger 2)
- RBM3 (RNA binding motif protein 3)
- ERCC6L (ERCC excision repair 6 like DNA helicase)
- YLPM1 (YLP motif containing 1)
- ZBTB43 (zinc finger and BTB domain containing 43)
- XRN1 (5'-3' exoribonuclease 1)
- MCM3 (minichromosome maintenance complex component 3)
- HNRNPH1 (heterogeneous nuclear ribonucleoprotein H1)
- SF1 (splicing factor 1)
- SCAF8 (SR-related CTD associated factor 8)
- PRRC2B (proline rich coiled-coil 2B)
- BCR (BCR activator of RhoGEF and GTPase)
- ARID1B (AT-rich interaction domain 1B)
- SETD5 (SET domain containing 5)
- EPB41L5 (erythrocyte membrane protein band 4.1 like 5)
- MYCL (MYCL proto-oncogene, bHLH transcription factor)
- PPIL4 (peptidylprolyl isomerase like 4)
- C2CD5 (C2 calcium dependent domain containing 5)
- PPIL2 (peptidylprolyl isomerase like 2)
- PATL1 (PAT1 homolog 1, processing body mRNA decay factor)
- MCM5 (minichromosome maintenance complex component 5)
- PIGA (phosphatidylinositol glycan anchor biosynthesis class A)
- KHDRBS2 (KH RNA binding domain containing, signal transduction associated 2)
- HOXB9 (homeobox B9)
- RAI1 (retinoic acid induced 1)
- TERF1 (telomeric repeat binding factor 1)
